# CHEK1

Organism: Homo sapiens
Source: miEAA, miRTarBase mature

microRNAs (51):
hsa-miR-1226-3p, hsa-miR-1227-3p, hsa-miR-1270, hsa-miR-139-3p, hsa-miR-15a-5p, hsa-miR-15b-5p, hsa-miR-16-5p, hsa-miR-190a-3p, hsa-miR-193b-3p, hsa-miR-195-5p, hsa-miR-197-3p, hsa-miR-19a-3p, hsa-miR-19b-3p, hsa-miR-24-3p, hsa-miR-26a-5p, hsa-miR-323a-3p, hsa-miR-329-3p, hsa-miR-362-3p, hsa-miR-383-3p, hsa-miR-3941, hsa-miR-410-3p, hsa-miR-424-5p, hsa-miR-4252, hsa-miR-4524a-5p, hsa-miR-4524b-5p,
hsa-miR-4531, hsa-miR-466, hsa-miR-4672, hsa-miR-4731-3p, hsa-miR-4733-3p, hsa-miR-4789-3p, hsa-miR-4793-3p, hsa-miR-4801, hsa-miR-497-5p, hsa-miR-503-5p, hsa-miR-505-3p, hsa-miR-508-5p, hsa-miR-513b-3p, hsa-miR-550b-2-5p, hsa-miR-603, hsa-miR-6074, hsa-miR-6083, hsa-miR-620, hsa-miR-646, hsa-miR-6507-5p, hsa-miR-6838-5p, hsa-miR-766-3p, hsa-miR-7703, hsa-miR-8485, hsa-miR-92a-3p,
hsa-miR-99b-5p
